Organism: Candida tropicalis MYA-3404
Source: Gene Ontology annotations
Aspect: molecular function
Evidence codes: IEA electronic annotation

Genes annotated directly (1):
- VPS34 (phosphatidylinositol 3-kinase): enables, IEA

GO term: 1-phosphatidylinositol-3-kinase activity
Catalysis of the reaction: a 1-phosphatidyl-1D-myo-inositol + ATP = a 1-phosphatidyl-1D-myo-inositol 3-phosphate + ADP + H+.
Identifier: GO:0016303
Synonyms: 1-phosphatidylinositol 3-kinase activity; PI3-kinase activity; PI3K; PtdIns-3-kinase activity
Parent terms: is a phosphatidylinositol kinase activity
